Organism: Homo sapiens
Source: Enrichr library BioPlex 2017
Set type: proteins that physically interact with the named protein or belong to its complex
Resource: http://bioplex.hms.harvard.edu/

Genes (18):
- OLFM4 (olfactomedin 4)
- TRAC (T cell receptor alpha constant)
- PPP2R5D (protein phosphatase 2 regulatory subunit B'delta)
- GNB2 (G protein subunit beta 2)
- SLAMF1 (signaling lymphocytic activation molecule family member 1)
- UBR1 (ubiquitin protein ligase E3 component n-recognin 1)
- TAFAZZIN (tafazzin, phospholipid-lysophospholipid transacylase)
- LOC100510688
- GDF11 (growth differentiation factor 11)
- AMD1 (adenosylmethionine decarboxylase 1)
- STK26 (serine/threonine kinase 26)
- PTPRK (protein tyrosine phosphatase receptor type K)
- DKKL1 (dickkopf like acrosomal protein 1)
- BTBD1 (BTB domain containing 1)
- VWA8 (von Willebrand factor A domain containing 8)
- NAAA (N-acylethanolamine acid amidase)
- PDCD10 (programmed cell death 10)
- OLFM2 (olfactomedin 2)

Gene list: BMP7
